# microcephaly-short stature-intellectual disability-facial dysmorphism syndrome

Organism: Homo sapiens
Source: GenCC gene-disease validity submissions

Genes (1):
- QARS1 (glutaminyl-tRNA synthetase 1): supportive (autosomal recessive, Orphanet) PMID:28620870

Identifier: MONDO:0018494
